Organism: Homo sapiens
Source: Harmonizome dataset PFOCR Pathway Figure Associations 2023
Set type: pathway

Genes (30):
DBF4 UHRF1 ADCYAP1 ORC2 PASK IRF2 C5 SHOC2 IL18 IL1B SCARB1 NFYB GNG4 MCM4 SYN1 SMC2 NGFR CD27 AGA SMC4 MCM7 SP1 CNTFR RRM1 PRKAR1A
EGFR TFPI2 CBR3 POSTN MCM6

Gene set: PMC2654411__F6
Time-course Comparison of Xenobiotic Activators of CAR and PPARA in Mouse Liver (Pathway Figure Optical Character Recognition, )
Study: PMC2654411
Link: https://pfocr.wikipathways.org/figures/PMC2654411__F6.html
